arthritis; arthritis, juvenile rheumatoid; arthritis, rheumatoid; autoimmune diseases; lupus erythematosus, systemic
Homo sapiens, Harmonizome dataset GAD Gene-Disease Associations

disease cluster belonging to disease group immune (Genetic Association Database)

Set type: disease
Association: gene-disease associations curated from genetic association studies
Measurement: genetic association by data aggregation from genome-wide association and other genetic association studies

Genes (8):
C5, IL2RA, NAA25, PTPN2, RSBN1, STAT4, TNFAIP3, TRAF1
